Organism: Homo sapiens
Source: Enrichr library Rummagene kinases
Set type: gene sets mined from supplementary tables of open-access papers
Resource: https://rummagene.com/

Genes (138):
- KNL1 (kinetochore scaffold 1)
- LTK (leukocyte receptor tyrosine kinase)
- NR2C2 (nuclear receptor subfamily 2 group C member 2)
- PCM1 (pericentriolar material 1)
- SSX2 (SSX family member 2)
- FANCE (FA complementation group E)
- TCF3 (transcription factor 3)
- NCOA4 (nuclear receptor coactivator 4)
- TTL (tubulin tyrosine ligase)
- CNTRL (centriolin)
- AKT2 (AKT serine/threonine kinase 2)
- NFKB2 (nuclear factor kappa B subunit 2)
- STIL (STIL centriolar assembly protein)
- BRCA1 (BRCA1 DNA repair associated)
- RYK (receptor like tyrosine kinase)
- CRKL (CRK like proto-oncogene, adaptor protein)
- THRAP3 (thyroid hormone receptor associated protein 3)
- REL (REL proto-oncogene, NF-kB subunit)
- NACA (nascent polypeptide associated complex subunit alpha)
- AAK1 (AP2 associated kinase 1)
- KTN1 (kinectin 1)
- SBDS (SBDS ribosome maturation factor)
- KDSR (3-ketodihydrosphingosine reductase)
- DDR1 (discoidin domain receptor tyrosine kinase 1)
- FANCG (FA complementation group G)
- CLTC (clathrin heavy chain)
- ZNF384 (zinc finger protein 384)
- NCOA2 (nuclear receptor coactivator 2)
- CCNB1IP1 (cyclin B1 interacting protein 1)
- EIF4A2 (eukaryotic translation initiation factor 4A2)
- DDB2 (damage specific DNA binding protein 2)
- SUZ12 (SUZ12 polycomb repressive complex 2 subunit)
- BRIP1 (BRCA1 interacting DNA helicase 1)
- NTRK1 (neurotrophic receptor tyrosine kinase 1)
- NPM1 (nucleophosmin 1)
- MLLT6 (MLLT6, PHD finger containing)
- TCF12 (transcription factor 12)
- FUS (FUS DNA/RNA binding protein)
- NUP98 (nucleoporin 98 and 96 precursor)
- KMT2A (lysine methyltransferase 2A)
- FANCD2 (FA complementation group D2)
- TPR (translocated promoter region, nuclear basket protein)
- TSC2 (TSC complex subunit 2)
- EXT2 (exostosin glycosyltransferase 2)
- CREBBP (CREB binding lysine acetyltransferase)
- EFNA3 (ephrin A3)
- SSX4B (SSX family member 4B)
- JAK1 (Janus kinase 1)
- PDE4DIP (phosphodiesterase 4D interacting protein)
- RPS6KA4 (ribosomal protein S6 kinase A4)
- PTCH1 (patched 1)
- IGF2R (insulin like growth factor 2 receptor)
- ZMYM2 (zinc finger MYM-type containing 2)
- ARHGEF12 (Rho guanine nucleotide exchange factor 12)
- ABI1 (abl interactor 1)
- BUB1B (BUB1 mitotic checkpoint serine/threonine kinase B)
- AKAP9 (A-kinase anchoring protein 9)
- CRTC1 (CREB regulated transcription coactivator 1)
- PBX1 (PBX homeobox 1)
- YES1 (YES proto-oncogene 1, Src family tyrosine kinase)
- MUC1 (mucin 1, cell surface associated)
- MSH2 (mutS homolog 2)
- ARNT (aryl hydrocarbon receptor nuclear translocator)
- TXK (TXK tyrosine kinase)
- MLH1 (mutL homolog 1)
- BTK (Bruton tyrosine kinase)
- SSX7 (SSX family member 7)
- NUMA1 (nuclear mitotic apparatus protein 1)
- MRTFA (myocardin related transcription factor A)
- MST1R (macrophage stimulating 1 receptor)
- SSX8P (SSX family member 8, pseudogene)
- SSX6P (SSX family member 6, pseudogene)
- DDX6 (DEAD-box helicase 6)
- EPS15 (epidermal growth factor receptor pathway substrate 15)
- CAMKK2 (calcium/calmodulin dependent protein kinase kinase 2)
- TRIM27 (tripartite motif containing 27)
- VRK3 (VRK serine/threonine kinase 3)
- TYRO3 (TYRO3 protein tyrosine kinase)
- NUP214 (nucleoporin 214)
- SSX3 (SSX family member 3)
- AFF4 (ALF transcription elongation factor 4)
- PCSK7 (proprotein convertase subtilisin/kexin type 7)
- PTK2 (protein tyrosine kinase 2)
- TSC1 (TSC complex subunit 1)
- TTK (TTK protein kinase)
- FANCA (FA complementation group A)
- FYN (FYN proto-oncogene, Src family tyrosine kinase)
- LYN (LYN proto-oncogene, Src family tyrosine kinase)
- CEP43 (centrosomal protein 43)
- CLK1 (CDC like kinase 1)
- CDC42BPG (CDC42 binding protein kinase gamma)
- NSD3 (nuclear receptor binding SET domain protein 3)
- STK38 (serine/threonine kinase 38)
- CBFB (core-binding factor subunit beta)
- GNAS (GNAS complex locus)
- JAK2 (Janus kinase 2)
- MLLT10 (MLLT10 histone lysine methyltransferase DOT1L cofactor)
- TRIM33 (tripartite motif containing 33)
- SSX1 (SSX family member 1)
- IKZF1 (IKAROS family zinc finger 1)
- CARS1 (cysteinyl-tRNA synthetase 1)
- AFDN (afadin, adherens junction formation factor)
- NBN (nibrin)
- SSX9P (SSX family member 9, pseudogene)
- CDK4 (cyclin dependent kinase 4)
- RUNX1 (RUNX family transcription factor 1)
- FNBP1 (formin binding protein 1)
- EWSR1 (EWS RNA binding protein 1)
- CCND3 (cyclin D3)
- SSX4 (SSX family member 4)
- ERCC3 (ERCC excision repair 3, TFIIH core complex helicase subunit)
- DYRK1A (dual specificity tyrosine phosphorylation regulated kinase 1A)
- PIM1 (Pim-1 proto-oncogene, serine/threonine kinase)
- PICALM (phosphatidylinositol binding clathrin assembly protein)
- MTCP1 (mature T cell proliferation 1)
- MSI2 (musashi RNA binding protein 2)
- BCR (BCR activator of RhoGEF and GTPase)
- SSX2B (SSX family member 2B)
- CDK6 (cyclin dependent kinase 6)
- ERCC2 (ERCC excision repair 2, TFIIH core complex helicase subunit)
- TPM3 (tropomyosin 3)
- FIP1L1 (factor interacting with PAPOLA and CPSF1)
- MECOM (MDS1 and EVI1 complex locus)
- MLLT1 (MLLT1 super elongation complex subunit)
- NSD2 (nuclear receptor binding SET domain protein 2)
- NCKIPSD (NCK interacting protein with SH3 domain)
- NF1 (neurofibromin 1)
- TAF15 (TATA-box binding protein associated factor 15)
- FGFR4 (fibroblast growth factor receptor 4)
- BRD8 (bromodomain containing 8)
- MSN (moesin)
- CBFA2T3 (CBFA2/RUNX1 partner transcriptional co-repressor 3)
- BLM (BLM RecQ like helicase)
- MUTYH (mutY DNA glycosylase)
- CHEK2 (checkpoint kinase 2)
- ETV6 (ETS variant transcription factor 6)
- CTNNB1 (catenin beta 1)
- SSX5 (SSX family member 5)

Gene list: PMC2784330-gb-2009-10-10-r115-S3.xls-novel Junctions - Post HS-Target Gene MAP3K14
Study: PMC2784330
